cerebrovascular disease; sickle cell anemia
Homo sapiens, Harmonizome dataset GAD Gene-Disease Associations

disease cluster belonging to disease group cardiovascular (Genetic Association Database)

Set type: disease
Association: gene-disease associations curated from genetic association studies
Measurement: genetic association by data aggregation from genome-wide association and other genetic association studies

Genes (22):
- ACE (angiotensin I converting enzyme)
- APOA1 (apolipoprotein A1)
- APOE (apolipoprotein E)
- F2 (coagulation factor II, thrombin)
- F5 (coagulation factor V)
- F7 (coagulation factor VII)
- F8 (coagulation factor VIII)
- FGA (fibrinogen alpha chain)
- FGB (fibrinogen beta chain)
- GP1BA (glycoprotein Ib platelet subunit alpha)
- ICAM1 (intercellular adhesion molecule 1)
- ITGA2 (integrin subunit alpha 2)
- ITGA2B (integrin subunit alpha 2b)
- ITGB3 (integrin subunit beta 3)
- MTHFR (methylenetetrahydrofolate reductase)
- SELE (selectin E)
- SELL (selectin L)
- SELP (selectin P)
- SERPINE1 (serpin family E member 1)
- THBD (thrombomodulin)
- TNF (tumor necrosis factor)
- VCAM1 (vascular cell adhesion molecule 1)
